# MECOM (MDS1 and EVI1 complex locus)

Organism: Homo sapiens
Source: TransmiR v3, ChIP-seq

Level 1: binding at a predicted promoter (331):
hsa-mir-1-1, hsa-mir-10392, hsa-mir-10394, hsa-mir-10396a, hsa-mir-10397, hsa-mir-10399, hsa-mir-10525, hsa-mir-11400, hsa-mir-1180, hsa-mir-1184-1, hsa-mir-1193, hsa-mir-1197, hsa-mir-1208, hsa-mir-12119, hsa-mir-12127, hsa-mir-12128, hsa-mir-12130, hsa-mir-12136, hsa-mir-1225, hsa-mir-1229, hsa-mir-1249, hsa-mir-1255a, hsa-mir-126, hsa-mir-1260b, hsa-mir-1273h,
hsa-mir-1277, hsa-mir-1284, hsa-mir-1285-1, hsa-mir-129-2, hsa-mir-1296, hsa-mir-1302-10, hsa-mir-1302-2, hsa-mir-1302-3, hsa-mir-1303, hsa-mir-130a, hsa-mir-133a-2, hsa-mir-135a-1, hsa-mir-140, hsa-mir-141, hsa-mir-146b, hsa-mir-151a, hsa-mir-1537, hsa-mir-1538, hsa-mir-155, hsa-mir-181a-2, hsa-mir-181b-2, hsa-mir-182, hsa-mir-1843, hsa-mir-195, hsa-mir-197,
hsa-mir-1972-1, hsa-mir-1972-2, hsa-mir-200c, hsa-mir-2276, hsa-mir-23a, hsa-mir-23b, hsa-mir-24-1, hsa-mir-24-2, hsa-mir-26b, hsa-mir-27a, hsa-mir-27b, hsa-mir-28, hsa-mir-2861, hsa-mir-299, hsa-mir-29b-2, hsa-mir-29c, hsa-mir-3064, hsa-mir-3117, hsa-mir-3135a, hsa-mir-3137, hsa-mir-3150b, hsa-mir-3151, hsa-mir-3155b, hsa-mir-3158-2, hsa-mir-3159,
hsa-mir-3160-2, hsa-mir-3164, hsa-mir-3170, hsa-mir-3171, hsa-mir-3173, hsa-mir-3174, hsa-mir-3176, hsa-mir-3180-1, hsa-mir-3180-2, hsa-mir-3180-3, hsa-mir-3180-4, hsa-mir-3180-5, hsa-mir-3183, hsa-mir-3186, hsa-mir-3198-1, hsa-mir-3199-1, hsa-mir-3202-2, hsa-mir-320b-2, hsa-mir-320c-1, hsa-mir-320e, hsa-mir-323a, hsa-mir-326, hsa-mir-329-1, hsa-mir-329-2, hsa-mir-330,
hsa-mir-33b, hsa-mir-3609, hsa-mir-3648-2, hsa-mir-3649, hsa-mir-3652, hsa-mir-3657, hsa-mir-3660, hsa-mir-3661, hsa-mir-3679, hsa-mir-3680-2, hsa-mir-3681, hsa-mir-3686, hsa-mir-3714, hsa-mir-378a, hsa-mir-379, hsa-mir-380, hsa-mir-3908, hsa-mir-3919, hsa-mir-3934, hsa-mir-3945, hsa-mir-3960, hsa-mir-3978, hsa-mir-411, hsa-mir-422a, hsa-mir-4253,
hsa-mir-4256, hsa-mir-4258, hsa-mir-4260, hsa-mir-4265, hsa-mir-4276, hsa-mir-4280, hsa-mir-4289, hsa-mir-4299, hsa-mir-4304, hsa-mir-4310, hsa-mir-4316, hsa-mir-4422, hsa-mir-4425, hsa-mir-4432, hsa-mir-4437, hsa-mir-4439, hsa-mir-4442, hsa-mir-4457, hsa-mir-4463, hsa-mir-4469, hsa-mir-4479, hsa-mir-4487, hsa-mir-4489, hsa-mir-4494, hsa-mir-4496,
hsa-mir-4505, hsa-mir-4507, hsa-mir-4508, hsa-mir-4513, hsa-mir-4514, hsa-mir-4517, hsa-mir-4520-2, hsa-mir-4521, hsa-mir-4526, hsa-mir-4530, hsa-mir-4537, hsa-mir-4538, hsa-mir-4539, hsa-mir-4632, hsa-mir-4633, hsa-mir-4638, hsa-mir-4645, hsa-mir-4655, hsa-mir-4658, hsa-mir-4659b, hsa-mir-4660, hsa-mir-4665, hsa-mir-4672, hsa-mir-4674, hsa-mir-4678,
hsa-mir-4680, hsa-mir-4687, hsa-mir-4688, hsa-mir-4690, hsa-mir-4703, hsa-mir-4710, hsa-mir-4712, hsa-mir-4716, hsa-mir-4722, hsa-mir-4726, hsa-mir-4733, hsa-mir-4734, hsa-mir-4736, hsa-mir-4737, hsa-mir-4752, hsa-mir-4753, hsa-mir-4754, hsa-mir-4771-2, hsa-mir-4772, hsa-mir-4773-2, hsa-mir-4774, hsa-mir-4779, hsa-mir-4783, hsa-mir-4795, hsa-mir-4796,
hsa-mir-4800, hsa-mir-487a, hsa-mir-491, hsa-mir-492, hsa-mir-494, hsa-mir-495, hsa-mir-497, hsa-mir-5010, hsa-mir-5047, hsa-mir-5087, hsa-mir-5092, hsa-mir-5093, hsa-mir-5190, hsa-mir-543, hsa-mir-548aa-2, hsa-mir-548ak, hsa-mir-548at, hsa-mir-548au, hsa-mir-548bb, hsa-mir-548c, hsa-mir-548d-1, hsa-mir-548d-2, hsa-mir-548e, hsa-mir-548f-3, hsa-mir-548h-2,
hsa-mir-548h-5, hsa-mir-548o, hsa-mir-548s, hsa-mir-548t, hsa-mir-548u, hsa-mir-548z, hsa-mir-551a, hsa-mir-552, hsa-mir-5584, hsa-mir-5587, hsa-mir-564, hsa-mir-568, hsa-mir-5680, hsa-mir-5690, hsa-mir-5692c-2, hsa-mir-5693, hsa-mir-5696, hsa-mir-5698, hsa-mir-5703, hsa-mir-571, hsa-mir-5787, hsa-mir-582, hsa-mir-591, hsa-mir-592, hsa-mir-596,
hsa-mir-604, hsa-mir-6071, hsa-mir-6080, hsa-mir-6081, hsa-mir-6089-1, hsa-mir-6090, hsa-mir-6124, hsa-mir-6129, hsa-mir-616, hsa-mir-639, hsa-mir-650, hsa-mir-6504, hsa-mir-6505, hsa-mir-6508, hsa-mir-6511a-2, hsa-mir-6513, hsa-mir-6515, hsa-mir-652, hsa-mir-6529, hsa-mir-658, hsa-mir-661, hsa-mir-670, hsa-mir-671, hsa-mir-6717, hsa-mir-6722,
hsa-mir-6730, hsa-mir-6731, hsa-mir-6740, hsa-mir-6753, hsa-mir-6754, hsa-mir-6770-2, hsa-mir-6772, hsa-mir-6774, hsa-mir-6775, hsa-mir-6777, hsa-mir-6779, hsa-mir-6787, hsa-mir-6790, hsa-mir-6796, hsa-mir-6813, hsa-mir-6821, hsa-mir-6822, hsa-mir-6829, hsa-mir-6832, hsa-mir-6843, hsa-mir-6859-2, hsa-mir-6863, hsa-mir-6875, hsa-mir-6876, hsa-mir-6880,
hsa-mir-6883, hsa-mir-6885, hsa-mir-6889, hsa-mir-7-1, hsa-mir-7-3, hsa-mir-7109, hsa-mir-7110, hsa-mir-7114, hsa-mir-7159, hsa-mir-758, hsa-mir-759, hsa-mir-760, hsa-mir-761, hsa-mir-7703, hsa-mir-7706, hsa-mir-7845, hsa-mir-7846, hsa-mir-7852, hsa-mir-7854, hsa-mir-7856, hsa-mir-8052, hsa-mir-8053, hsa-mir-8055, hsa-mir-8057, hsa-mir-8065,
hsa-mir-8066, hsa-mir-8485, hsa-mir-874, hsa-mir-938, hsa-mir-942, hsa-mir-9898

Level 2: binding at a promoter supported by high-throughput data (313):
hsa-mir-6861 hsa-mir-1273d hsa-mir-6165 hsa-mir-4782 hsa-mir-499a hsa-mir-4707 hsa-mir-4725 hsa-mir-4434 hsa-mir-3926-1 hsa-mir-4515 hsa-mir-628 hsa-mir-553 hsa-mir-6818 hsa-mir-1306 hsa-mir-4499 hsa-mir-551b hsa-mir-21 hsa-mir-4461 hsa-mir-4668 hsa-mir-4315-2 hsa-mir-3654 hsa-mir-7847 hsa-mir-1266 hsa-mir-4741 hsa-mir-4296
hsa-mir-6506 hsa-mir-6516 hsa-mir-6879 hsa-mir-4315-1 hsa-mir-6812 hsa-mir-6733 hsa-mir-6769b hsa-mir-588 hsa-mir-4449 hsa-mir-5585 hsa-mir-3667 hsa-mir-548v hsa-mir-4648 hsa-mir-7976 hsa-mir-199b hsa-mir-3139 hsa-mir-4755 hsa-mir-5581 hsa-mir-6726 hsa-mir-6804 hsa-mir-6844 hsa-mir-4295 hsa-mir-6864 hsa-mir-586 hsa-mir-107
hsa-mir-5001 hsa-mir-2110 hsa-mir-6839 hsa-mir-548aw hsa-mir-6749 hsa-mir-6852 hsa-mir-4799 hsa-mir-484 hsa-mir-106b hsa-mir-3680-1 hsa-mir-6766 hsa-mir-7111 hsa-mir-599 hsa-mir-146a hsa-mir-4706 hsa-mir-4420 hsa-mir-576 hsa-mir-3163 hsa-mir-613 hsa-mir-6512 hsa-mir-3196 hsa-mir-4500 hsa-mir-4522 hsa-mir-1281 hsa-mir-597
hsa-mir-4721 hsa-mir-3613 hsa-mir-6737 hsa-let-7a-1 hsa-mir-3175 hsa-mir-25 hsa-mir-762 hsa-mir-3155a hsa-mir-5194 hsa-mir-3140 hsa-mir-4777 hsa-mir-6742 hsa-mir-4459 hsa-mir-6810 hsa-mir-4470 hsa-mir-1268b hsa-mir-629 hsa-mir-1278 hsa-mir-5586 hsa-mir-625 hsa-mir-3688-2 hsa-mir-320a hsa-mir-1908 hsa-mir-378g hsa-mir-6799
hsa-mir-4438 hsa-mir-4512 hsa-mir-4445 hsa-mir-1288 hsa-mir-142 hsa-mir-3121 hsa-mir-3154 hsa-mir-4424 hsa-mir-4480 hsa-mir-3165 hsa-mir-3615 hsa-mir-193a hsa-mir-93 hsa-mir-6743 hsa-mir-6752 hsa-mir-6511b-2 hsa-mir-6770-3 hsa-mir-4681 hsa-mir-4709 hsa-mir-580 hsa-mir-4292 hsa-mir-1302-4 hsa-mir-4723 hsa-mir-6881 hsa-mir-7161
hsa-mir-659 hsa-mir-5096 hsa-let-7f-1 hsa-mir-1292 hsa-mir-5091 hsa-mir-922 hsa-mir-3922 hsa-mir-4447 hsa-mir-6866 hsa-mir-3656 hsa-mir-1248 hsa-mir-6869 hsa-mir-3614 hsa-mir-6771 hsa-mir-6836 hsa-mir-8063 hsa-mir-6723 hsa-mir-4523 hsa-mir-4786 hsa-mir-4444-1 hsa-mir-5009 hsa-mir-4677 hsa-mir-7160 hsa-mir-4482 hsa-mir-6838
hsa-mir-6759 hsa-mir-3160-1 hsa-mir-1236 hsa-let-7i hsa-mir-620 hsa-mir-4781 hsa-mir-6854 hsa-mir-1343 hsa-mir-210 hsa-mir-6894 hsa-mir-7705 hsa-mir-6797 hsa-mir-4797 hsa-mir-6747 hsa-mir-4451 hsa-mir-3917 hsa-mir-205 hsa-mir-365b hsa-mir-1254-1 hsa-mir-2909 hsa-mir-6750 hsa-mir-548n hsa-mir-7851 hsa-mir-6874 hsa-mir-6846
hsa-mir-641 hsa-mir-6738 hsa-mir-5089 hsa-mir-3610 hsa-mir-181b-1 hsa-mir-342 hsa-mir-5094 hsa-mir-1976 hsa-mir-4671 hsa-mir-15a hsa-mir-584 hsa-mir-4644 hsa-mir-4642 hsa-mir-593 hsa-mir-6823 hsa-mir-937 hsa-mir-3199-2 hsa-mir-6780b hsa-mir-6895 hsa-mir-3605 hsa-mir-624 hsa-mir-3162 hsa-mir-630 hsa-mir-632 hsa-mir-550a-2
hsa-mir-2355 hsa-mir-8072 hsa-mir-6786 hsa-mir-3692 hsa-mir-6825 hsa-mir-6776 hsa-mir-2277 hsa-mir-6803 hsa-mir-181a-1 hsa-mir-583 hsa-mir-6859-3 hsa-mir-6865 hsa-mir-4720 hsa-mir-6755 hsa-mir-6856 hsa-mir-3157 hsa-mir-6734 hsa-mir-3942 hsa-mir-6781 hsa-mir-3179-1 hsa-mir-548ac hsa-mir-4730 hsa-mir-1200 hsa-let-7d hsa-mir-5000
hsa-mir-378e hsa-mir-4448 hsa-mir-4762 hsa-mir-101-1 hsa-mir-6511b-1 hsa-mir-3142 hsa-mir-548o-2 hsa-mir-4506 hsa-mir-4452 hsa-mir-581 hsa-mir-6758 hsa-mir-4639 hsa-mir-558 hsa-mir-875 hsa-mir-3653 hsa-mir-4518 hsa-mir-3690-1 hsa-mir-4326 hsa-mir-3115 hsa-mir-8085 hsa-mir-548k hsa-mir-607 hsa-mir-1539 hsa-mir-4659a hsa-mir-1322
hsa-mir-4453 hsa-mir-3179-4 hsa-mir-16-1 hsa-mir-6802 hsa-mir-6853 hsa-mir-3671 hsa-mir-30d hsa-mir-4769 hsa-mir-223 hsa-mir-4669 hsa-mir-612 hsa-mir-4511 hsa-mir-3150a hsa-mir-3134 hsa-mir-6868 hsa-mir-3177 hsa-mir-3192 hsa-mir-3655 hsa-mir-6739 hsa-mir-6763 hsa-mir-3684 hsa-mir-4485 hsa-mir-548p hsa-mir-5187 hsa-mir-4804
hsa-mir-6511a-1 hsa-mir-550a-1 hsa-mir-7848 hsa-mir-6847 hsa-mir-933 hsa-mir-569 hsa-mir-101-2 hsa-mir-5706 hsa-mir-1255b-2 hsa-mir-6859-1 hsa-mir-621 hsa-mir-7152 hsa-mir-3662 hsa-mir-30b hsa-mir-6125 hsa-mir-3128 hsa-mir-4673 hsa-mir-1307 hsa-mir-33a hsa-mir-5588 hsa-mir-4727 hsa-mir-6503 hsa-mir-6862-2 hsa-mir-664a hsa-mir-1183
hsa-mir-3618 hsa-mir-6882 hsa-mir-6785 hsa-mir-6862-1 hsa-mir-4657 hsa-mir-3198-2 hsa-mir-6831 hsa-mir-6842 hsa-let-7g hsa-mir-2278 hsa-mir-4263 hsa-mir-3651 hsa-mir-6770-1
